myelofibrosis
Mus musculus, Rat Genome Database disease ontology annotations

A myeloid neoplasm that is located in the bone marrow which results in bone marrow being replaced by fibrous (scar) tissue.

Identifier: DOID:4971
Synonyms: Agnogenic Myeloid Metaplasia; agnogenic myeloid metaplasias; aleukemic myelosis; bone marrow fibroses; Bone Marrow Fibrosis; Chronic Idiopathic Myelofibrosis
Parent terms: is a myeloid neoplasm
Child terms with annotated genes: Familial Myelofibrosis (6)
Evidence codes: IAGP association of genotype and phenotype; IEP expression pattern; IMP mutant phenotype; ISO sequence orthology

Genes annotated directly (17):
- Asxl1 (ASXL transcriptional regulator 1): ISO PMID:21712540 | disease progression, ISO PMID:23619563
- Calr (calreticulin): IAGP from MouseDO; ISO from CTD; ISO from OMIM; 3 more
- Ercc1 (excision repair cross-complementing rodent repair deficiency, complementation group 1): ISO PMID:23571153
- Ezh2 (enhancer of zeste 2 polycomb repressive complex 2 subunit): ISO from CTD PMID:20601953 | severity, ISO PMID:21921040
- Flt3 (FMS-like tyrosine kinase 3): ISO PMID:21487043
- Flt3l (FMS-like tyrosine kinase 3 ligand): ISO PMID:21487043
- Gata1 (GATA binding protein 1): IAGP from MouseDO; ISO PMID:16127162
- Hfe (homeostatic iron regulator): susceptibility, ISO PMID:19258483
- Jak2 (Janus kinase 2): IAGP from MouseDO; ISO from OMIM; ISO from CTD PMID:15781101; 1 more | treatment, ISO PMID:22796437
- Kmt2a (lysine (K)-specific methyltransferase 2A): exacerbates, ISO PMID:35731275
- Mpl (Mpl proto-oncogene, thrombopoietin receptor): ISO from CTD; ISO from OMIM; ISO from ClinVar PMID:14764528; 1 more
- Myb (Myb proto-oncogene, transcription factor): IAGP from MouseDO
- Ncor2 (nuclear receptor co-repressor 2): IAGP from MouseDO
- Sh2b3 (SH2B adaptor protein 3): ISO from CTD; ISO from OMIM; ISO from ClinVar PMID:25741868
- Src (src proto-oncogene, non-receptor tyrosine kinase): ISO from ClinVar PMID:25741868
- Tgfb1 (transforming growth factor, beta 1): IEP PMID:23462118; ISO PMID:23462118 | treatment, IMP PMID:23462118
- Trp53 (transformation related protein 53): disease progression, ISO PMID:26123119

Shown not to apply (2):
- Ercc2 (excision repair cross-complementing rodent repair deficiency, complementation group 2): no association, ISO PMID:23716550
- Hfe : no association, ISO PMID:19258483

Further genes annotated to more specific terms (3):
- Rbsn (rabenosyn, RAB effector)
- Vps45 (vacuolar protein sorting 45)
- Mpig6b (megakaryocyte and platelet inhibitory receptor G6b)
